# Leri Weill dyschondrosteosis

Organism: Homo sapiens
Source: Enrichr library Rare Diseases AutoRIF ARCHS4 Predictions
Set type: genes associated with a disease
Resource: https://amp.pharm.mssm.edu/geneshot/

Genes (200):
A2M, ABAT, ABCA2, ABCA8, ACSS3, ADAMTS2, ADAMTS7, ADCY6, ADD1, ADGRB2, AGT, ALDH4A1, AMBP, ANGPTL2, APP, ARHGAP21, ARHGAP35, ARHGEF17, ARHGEF25, ARHGEF40, ASPNAT, ATN1, ATRN, B3GAT1, B4GALNT4,
BACE1, BCL2L2, BOK, BRSK1, C1orf198, C1S, C2orf72, C4A, CADM4, CCN1, CDC42BPB, CDC42EP1, CDH11, CDK18, CERCAM, CGNL1, CHPF, CLIP2, CLIP3, CLSTN3, CNTNAP1, COL16A1, COL18A1, COL27A1, COL4A5,
COL4A6, COL5A1, COL5A2, COL8A2, COLEC12, CTIF, DAAM2, DAB2IP, DAG1, DCHS1, DENND2B, DKK3, DLG4, DNAJB2, DOCK1, EFEMP2, EFS, EPB41L2, EVC, F2, FAM168A, FBXL7, FERMT2, FGF1, FGF17,
FKBP10, FMNL2, FSTL1, GAS1, GATA4, GATA6, GJB1, GLUD1, GPC3, GPR37, GPRC5B, GTF2IP4, H6PD, HEG1, HIPK2, HS6ST1, HTRA1, ITIH2, ITIH3, ITM2C, JCAD, KAZN, KCNJ10, KIF1B, LAMB1,
LAMB2, LAMC1, LIMS2, LPAR1, LRIG1, LRP1, LRP4, LYNX1, MAP4, MAPK4, MAPK8IP1, MEGF8, MMP15, MPDZ, MRC2, MST1, MTSS2, MTURN, MXRA7, MXRA8, MYRF, NACC2, NAV2, NDRG2, NEO1,
NFATC4, NFIX, NID1, NLGN2, NRBP2, NTN1, NUAK1, OBSL1, PAH, PARVA, PCDHGC3, PDGFRB, PEG3, PHLDB1, PIP5K1C, PKD1, PKP4, PLEKHB1, PLEKHH1, PLP1, PLPP3, PLXNB1, PROC, PTGDS, PTK7,
PTPN21, PTPRM, PTPRS, PXDC1, QKI, RAB11FIP5, RERE, RP5-1187M17.10, RRBP1, RTKN, SALL1, SASH1, SEMA4G, SEPTIN4, SERPINA5, SERPIND1, SERPINF1, SERPINF2, SH3BP4, SH3PXD2A, SH3PXD2B, SHC2, SLC12A4, SLC22A17, SLC25A23,
SLC38A3, SLIT3, SMO, SORBS3, SORT1, SPARC, SPOCK1, SPTAN1, SPTBN1, TEAD1, TEF, THRA, TIMP2, TLN2, TNS2, TOM1L2, TP53INP2, TPPP, TSPAN9, TTYH3, WASF3, ZBTB47, ZC3H7B, ZCCHC24, ZNF358
